ANKRD13D (Homo sapiens): relations recorded in curated interaction databases

ANKRD13D interacts with ANTXR2 (IntAct/BioGRID) [PMID 28514442, 33961781]; APP (BioGRID) [PMID 21832049]; ATP6V1D (BioGRID) [PMID 33961781]; B3GNT8 (BioGRID) [PMID 33961781]; C22orf42 (BioGRID) [PMID 33961781]; C5AR1 (BioGRID) [PMID 33961781]; CD8B (BioGRID) [PMID 33961781]; CLDN3 (BioGRID) [PMID 33961781]; CSNK1G3 (IntAct/BioGRID) [PMID 28514442, 33961781]; CTDSP2 (IntAct/BioGRID) [PMID 28514442, 33961781]; DCTN1 (IntAct) [PMID 32814053]; DNAJB6 (IntAct) [PMID 32814053]; EGFR (BioGRID) [PMID 22298428]; ENTREP1 (IntAct/BioGRID) [PMID 26186194, 28514442, 33961781, 34927784]; ENTREP3 (IntAct/BioGRID) [PMID 26186194, 28514442, 33961781]; ERGIC3 (IntAct/BioGRID) [PMID 26186194, 28514442, 33961781]; FAM153A (BioGRID) [PMID 33961781]; FAM153B (IntAct/BioGRID) [PMID 28514442]; FAM153CP (BioGRID) [PMID 33961781]; FAM78B (IntAct/BioGRID) [PMID 28514442, 33961781]; FKBP11 (IntAct/BioGRID) [PMID 28514442, 33961781]; HSPB1 (IntAct) [PMID 32814053]; HTRA2 (IntAct) [PMID 32814053]; HTT (IntAct) [PMID 32814053]; IL32 (BioGRID) [PMID 33961781].
ANKRD13D interacts with IZUMO1 (IntAct/BioGRID) [PMID 28514442, 33961781]; JPH3 (IntAct) [PMID 32814053]; KCNH2 (BioGRID) [PMID 33961781]; KCNMB2 (BioGRID) [PMID 33961781]; KIF1B (IntAct) [PMID 32814053]; KLF11 (IntAct) [PMID 32814053]; LAPTM5 (BioGRID) [PMID 33961781]; LDLRAD4 (IntAct/BioGRID) [PMID 26186194, 28514442, 33961781]; LHFPL6 (BioGRID) [PMID 33961781]; MARCHF2 (BioGRID) [PMID 33961781]; MFHAS1 (IntAct/BioGRID) [PMID 29513927]; MRGPRX4 (BioGRID) [PMID 33961781]; MS4A10 (BioGRID) [PMID 33961781]; MTDH (BioGRID) [PMID 22199357]; NEDD4 (BioGRID) [PMID 19953087]; NEDD8 (BioGRID) [PMID 33665565]; NID2 (BioGRID) [PMID 32296183]; NRSN1 (BioGRID) [PMID 33961781]; OPN1SW (BioGRID) [PMID 33961781]; PI4K2A (BioGRID) [PMID 33961781]; PIGF (BioGRID) [PMID 33961781]; PRKN (IntAct) [PMID 32814053]; PTGER3 (IntAct/BioGRID) [PMID 26186194, 28514442, 33961781]; RAB20 (BioGRID) [PMID 33961781]; RALA (BioGRID) [PMID 33961781].
ANKRD13D interacts with RNF11 (IntAct/BioGRID) [PMID 31985874, 32814053]; SLAMF1 (BioGRID) [PMID 33961781]; SMURF1 (BioGRID) [PMID 20804422]; SNCA (IntAct) [PMID 32814053]; SPRED1 (IntAct) [PMID 32814053]; SYS1 (BioGRID) [PMID 33961781]; TARDBP (IntAct) [PMID 32814053]; TLCD5 (BioGRID) [PMID 33961781]; TMEM255A (IntAct/BioGRID) [PMID 26186194, 28514442, 33961781]; TMEM31 (BioGRID) [PMID 33961781]; TMEM52B (IntAct/BioGRID) [PMID 26186194, 28514442, 33961781]; TNFAIP3 (IntAct/BioGRID) [PMID 28514442, 33961781, 34839354]; TOP3B (BioGRID) [PMID 35748872]; UBA1 (IntAct) [PMID 25260751]; UBC (BioGRID) [PMID 22298428, 28190767, 31699778]; UBE2N (IntAct) [PMID 25260751]; UBE2V1 (IntAct) [PMID 25260751]; UBQLN4 (IntAct/BioGRID/HPRD) [PMID 16713569]; UBTD1 (BioGRID) [PMID 33961781]; VCP (BioGRID) [PMID 26797118]; WBP2 (BioGRID) [PMID 27578003]; WFS1 (IntAct) [PMID 32814053]; ZNRF1 (BioGRID) [PMID 33961781].